septin cytoskeleton organization
Xenopus laevis, Gene Ontology annotations

A process that is carried out at the cellular level which results in the assembly, arrangement of constituent parts, or disassembly of cytoskeletal structures comprising septin complexes and their associated proteins.

Identifier: GO:0032185
Synonyms: septin cytoskeleton organisation
Parent terms: is a cytoskeleton organization
Aspect: biological process
Evidence codes: IMP mutant phenotype

Genes annotated directly (1):
- wdpcp.L (WD repeat containing planar cell polarity effector L homeolog): acts upstream of or within, IMP PMID:20671153
